Organism: Drosophila melanogaster
Source: Gene Ontology annotations
Aspect: biological process
Evidence codes: IMP mutant phenotype

Genes annotated directly (1):
- Pi3K92E (Phosphatidylinositol 3-kinase 92E): involved in, IMP PMID:22510984

GO term: positive regulation of lamellocyte differentiation
Any process that activates or increases the frequency, rate or extent of lamellocyte differentiation. Lamellocytes differentiate massively in the lymph glands after parasitization and are large flat cells devoted to encapsulation of invaders too large to be phagocytosed by plasmatocytes.
Identifier: GO:0035205
Synonyms: up regulation of lamellocyte differentiation; up-regulation of lamellocyte differentiation; upregulation of lamellocyte differentiation
Parent terms: is a regulation of lamellocyte differentiation; is a positive regulation of hemocyte differentiation
Regulates: positively regulates lamellocyte differentiation
